Organism: Caenorhabditis elegans
Source: Gene Ontology annotations
Aspect: biological process
Evidence codes: IEA electronic annotation; IMP mutant phenotype

Genes annotated directly (4):
- bli-3 (Dual oxidase 1): involved in, IEA
- ceh-32 (Homeobox protein ceh-32): involved in, IMP PMID:11476572
- duox-2 (NAD(P)H oxidase (H2O2-forming)): involved in, IEA
- nhr-31 (Nuclear hormone receptor family member nhr-31): involved in, IMP PMID:19668342

Further genes annotated to more specific terms (18):
- cct-4 (T-complex protein 1 subunit delta)
- cpz-1 (Cathepsin Z-1)
- dpy-10 (Cuticle collagen dpy-10)
- dpy-11 (Thioredoxin-related transmembrane protein 1)
- dpy-2 (Cuticle collagen dpy-2)
- dpy-5 (Cuticle collagen dpy-5)
- dpy-7 (Cuticle collagen dpy-7)
- eff-1 (Protein kinase domain-containing protein)
- ifc-2 (IF rod domain-containing protein;Intermediate Filament, C;Intermediate filament protein ifc-2)
- mab-9 (T-box protein 12)
- mboa-6 (Lysophospholipid acyltransferase 5)
- mlt-7 (Peroxidase mlt-7 light chain)
- odd-2 (Protein odd-skipped-related 2)
- skr-10 (Skp1-related protein)
- ten-1 (EGF-like domain-containing protein;Teneurin-1;Tox-GHH domain-containing protein)
- tni-3 (Troponin I 3)
- unc-98 (Zinc finger protein unc-98)
- wts-1 (Serine/threonine-protein kinase WARTS homolog)

GO term: post-embryonic animal morphogenesis
The process, occurring after animal embryonic development, by which anatomical structures are generated and organized.
Identifier: GO:0009886
Synonyms: post-embryonic morphogenesis of an anatomical structure
Parent terms: is a anatomical structure morphogenesis; part of post-embryonic development
Child terms with annotated genes: post-embryonic appendage morphogenesis (1); post-embryonic body morphogenesis (16); post-embryonic hindgut morphogenesis (1); post-embryonic digestive tract morphogenesis (2)
